Organism: Drosophila melanogaster
Source: FlyEnrichr library GO Biological Process GeneRIF Predicted zscore
Set type: genes predicted for the term from their co-expression with genes already linked to it

Genes (55):
AGO2, Akt, aop, babo, Cdc42, chic, cora, CrebA, Csk, Dark, DCP2, Dg, E2f1, fra, fru, Ge-1, Hem, Hipk, InR, Kdm2, kibra, kto, kug, kuz, l(2)gd1,
loco, Madm, Map205, Moe, mys, Pak3, Pat1, Pi3K92E, puc, Rac2, RasGAP1, robo1, Rok, S6k, sd, shn, spi, sqd, Src42A, su(f), tara, tefu, Tis11, Tollo, tsh,
unc-5, Vang, wgn, Wnt5, zip

Set: neuron migration (GO:0001764)
